TG(20:3(5Z,8Z,11Z)/20:4(8Z,11Z,14Z,17Z)/22:4(7Z,10Z,13Z,16Z))
Homo sapiens, Harmonizome dataset HMDB Metabolites of Enzymes

Link: http://www.hmdb.ca/metabolites/HMDB51328
Set type: metabolite
Association: protein-metabolite associations by manual literature curation
Measurement: association by literature curation

Genes (34):
CES1, LPL, LIPE, MGLL, PNLIP, MTTP, DGAT1, APOA1, APOC3, PNPLA3, APOB, CPT1B, APOE, PNPLA4, SLC27A1, LIPG, MOGAT2, LIPA, DGAT2, CPT2, PLB1, PNLIPRP1, P4HB, CD36, MOGAT3,
APOA5, LIPF, LIPC, CETP, APOA4, PNLIPRP2, CPT1A, MOGAT1, CEL
